Set: retinal degeneration
Species: Homo sapiens
Database: Harmonizome dataset GWASdb SNP-Disease Associations
Link: http://jjwanglab.org/gwasdb/gwasdb2/gwasdb2/go_trait/DOID:8466
Set type: disease
Association: gene-disease associations by manual GWAS curation
Measurement: genetic association by data aggregation from genome-wide association and other genetic association studies

Genes (315):
ARMS2, CFH, SKIC2, CFHR4, HTRA1, C3, CFB, CDKN2B, LOXL1, KCNT2, CFHR1, PLEKHA1, C2, APOC1, PTGER3, CDKN2B-AS1, CFHR5, RERE, CETP, ATOH7, SYN3, F13B, ASPM, ZBTB41, COL11A1,
COL8A1, NEDD9, CFHR3, PLEKHA7, SLC16A8, NOTCH4, TGFBR1, CFHR2, CRB1, MCUB, RAD51B, NELFE, BTBD16, LOC100506532, TNXB, CAV2, COL5A1, SLC6A5, COL8A2, SRBD1, ADAMTS9-AS2, ADPRS, CSMD1, WHR1, CHEK2,
GAS7, DCLK1, REST, TMCO1, COL10A1, B3GLCT, EGFL8, ADAMTSL1, BCAS3, RNF5, AGPAT1, ADAMTS16, PLA2G12A, TOMM40, ABCA1, FNDC3B, SDR9C7, DCLK3, TXNRD2, RFTN1, MYPN, FAT3, AKAP6, LRP1B, ARID3A,
IDO2, FAM53B, GPR152, MAP2, TRAPPC3, CADPS, PKHD1, ADD3, ABRAXAS2, NECTIN2, RREB1, TNFRSF10A, LOC284395, PRKCH, SCN4A, EHMT2, LINC00290, LY6G6F, ZNF827, ITPKB, SLC30A8, PDE7B, SCFD2, PTGES3, CDKN2A,
LOC643339, TNKS, LRRC4C, CSF1R, SIX6, PTPRD, CNKSR2, BMPR1A, PPARGC1A, CDH2, FBXO15, PDE4D, SNTG1, ANKRD45, TSHR, RBFOX1, DENND2A, TYR, RGS6, BTBD2, PLB1, SNHG32, CPB1, YY1AP1, DAZAP1,
ADCYAP1R1, CAP2, EPB41L4A, CAPN7, FOXP1, OBSCN, SET, MSN, UBR7, RASGRF2, METTL16, RIMS3, FRAT2, SDK1, ELP2, NFIB, FILIP1L, PEX14, ESRRG, OSBPL6, LOC100147773, CLIC5, SKA1, DOK5, ANKRD44,
PIAS2, MLLT3, GLI3, MYH9, SATB1, PRKAG3, FOCAD, AFAP1, SNORD48, CTNNA2, TOMM34, GJA8, SLC27A2, FSTL5, ARL15, MYO16, MTA1, SLC9C2, SCGB2A2, INHBC, APBB1IP, SLC24A5, VAV2, DARS2, CHCT1,
MAP3K19, KLHL20, AIP, NAPEPLD, SAPCD1, ROBO1, NAA30, ADAMTS17, CNTNAP4, RCAN2, NDST3, ADCY2, WDR82, UNC13C, ABCA4, MSH5, FAM169BP, TAF15, TRMT13, LIPC, ANTXR1, DSTYK, DCC, CRMP1, SLC35A3,
TNS1, RPSAP52, ANKRD16, PLCB1, PPFIBP2, DAOA-AS1, NPAS3, RNF125, CLUL1, AIF1, PARD3B, IGFBP7, GRID2, KLF12, YOD1, LY6G5C, AGL, RRP1, FSIP1, NKAIN3, MTAP, KIF21B, TNFRSF10A-DT, PADI1, MAP2K1,
ZDHHC2, MAML2, POLR2B, TNFRSF13B, SOD2, NALF1, FAM177B, BABAM2, GART, NWD2, TMTC2, RMDN2, OR1Q1, AKAP12, ABL1, CDH13, SLC14A2, LOC729911, BBS9, PRKN, NCAM2, HS6ST3, PXDNL, AOAH, ATP6V0A4,
PAK5, PFKFB2, DXO, DIS3L, TEX9, AKAP13, TCF7, OPCML, GFOD1, MCC, TNIP2, WDPCP, KIAA1549L, ACP3, LARGE1, PADI4, LAMP5, ITPR1, MARCHF1, PROM1, ZW10, PTPRN2, MBTPS1, RYBP, ZSWIM3,
CNTNAP2, GRAMD2B, TSPEAR, ETV6, USP28, ADAM12, TANC1, NXN, PTPRT, VIT, LRRK1, KCNIP1, SPOCK1, TNR, EBF4, FAM193A, DNTTIP1, DCDC2, GFAP, ANKRD12, ETV1, CACNA2D1, PRELID2, TACC2, ITGAE,
PAPPA2, LOC100288798, ATP8B5P, ATXN1, ARL6IP5, ZNF516, RIN3, SV2C, AP1S3, NTRK2, FAM171A1, KDM4B, AGPAT2, KCNJ6, FER1L6-AS1
